# PMC3722318 F1

Organism: Homo sapiens
Source: Enrichr library PFOCR Pathways 2023
Set type: genes read from a pathway figure of a published paper
Resource: https://pfocr.wikipathways.org/

Genes (11):
SERPINA1E TFEB NFKBIA SERPINA1D SERPINA1A SERPINA1 NFKB1 RELA IL6 SERPINA1C SERPINA1B

Study: PMC3722318
